Organism: Xenopus laevis
Source: Gene Ontology annotations
Aspect: molecular function
Evidence codes: IDA direct assay

Genes annotated directly (1):
- prmt2.L (protein arginine methyltransferase 2 L homeolog): enables, IDA PMID:20708585

GO term: histone H3R8 methyltransferase activity
Catalysis of the reaction: S-adenosyl-L-methionine + (histone H3)-arginine (position 8) = S-adenosyl-L-homocysteine + (histone H3-N-methyl-arginine (position 8). This reaction is the addition of a methyl group to the arginine residue at position 8 of histone H3.
Identifier: GO:0140592
Synonyms: histone H3R8 arginine methylase activity; histone H3R8 arginine methyltransferase activity; histone methyltransferase activity (H3-R8 specific); histone-H3R8 methyltransferase activity
Parent terms: is a protein-arginine N-methyltransferase activity; is a histone H3 methyltransferase activity
